Gene list: oxidemediated
Species: Homo sapiens
Database: Harmonizome dataset GeneRIF Biological Term Annotations
Set type: biological term
Association: gene-biological term associations from literature-supported statements describing functions of genes
Measurement: association by literature curation

Genes (7):
NOS3 VEGFA GAPDH SLC10A1 CREB1 CDK2 TNFSF10
